Dystonia
Homo sapiens, Harmonizome dataset DisGeNET Gene-Disease Associations

Link: https://www.disgenet.org/browser/0/1/0/C0751093
Set type: disease
Association: gene-disease associations curated from genetic association studies
Measurement: genetic association by data aggregation from genome-wide association and other genetic association studies

Genes (71):
- ABCB6 (ATP binding cassette subfamily B member 6 (LAN blood group))
- ADAR (adenosine deaminase RNA specific)
- ALDH5A1 (aldehyde dehydrogenase 5 family member A1)
- ANO3 (anoctamin 3)
- APOE (apolipoprotein E)
- ARAF (A-Raf proto-oncogene, serine/threonine kinase)
- ARSG (arylsulfatase G)
- ASS1 (argininosuccinate synthase 1)
- ATM (ATM serine/threonine kinase)
- ATP1A3 (ATPase Na+/K+ transporting subunit alpha 3)
- BDNF (brain derived neurotrophic factor)
- BTK (Bruton tyrosine kinase)
- CACNA1A (calcium voltage-gated channel subunit alpha1 A)
- CHI3L1 (chitinase 3 like 1)
- CIT (citron rho-interacting serine/threonine kinase)
- CIZ1 (CDKN1A interacting zinc finger protein 1)
- COL6A3 (collagen type VI alpha 3 chain)
- CSF2RA (colony stimulating factor 2 receptor subunit alpha)
- DBH (dopamine beta-hydroxylase)
- DLG3 (discs large MAGUK scaffold protein 3)
- DSC3 (desmocollin 3)
- ECHS1 (enoyl-CoA hydratase, short chain 1)
- FOXO4 (forkhead box O4)
- GCH1 (GTP cyclohydrolase 1)
- GLRA1 (glycine receptor alpha 1)
- GNAL (G protein subunit alpha L)
- GRIN1 (glutamate ionotropic receptor NMDA type subunit 1)
- GRM5 (glutamate metabotropic receptor 5)
- GSN (gelsolin)
- HPCA (hippocalcin)
- IL6 (interleukin 6)
- KCTD17 (potassium channel tetramerization domain containing 17)
- KMT2B (lysine methyltransferase 2B)
- LRP2 (LDL receptor related protein 2)
- MCEE (methylmalonyl-CoA epimerase)
- MCF2L (MCF.2 cell line derived transforming sequence like)
- MECR (mitochondrial trans-2-enoyl-CoA reductase)
- MST1R (macrophage stimulating 1 receptor)
- NMU (neuromedin U)
- NONO (non-POU domain containing octamer binding)
- NPY (neuropeptide Y)
- PANK2 (pantothenate kinase 2)
- PGK1 (phosphoglycerate kinase 1)
- PLA2G6 (phospholipase A2 group VI)
- PLXNA2 (plexin A2)
- PNKD (PNKD metallo-beta-lactamase domain containing)
- POMC (proopiomelanocortin)
- PRKN (parkin RBR E3 ubiquitin protein ligase)
- PRKRA (protein activator of interferon induced protein kinase EIF2AK2)
- PRL (prolactin)
- PRRT2 (proline rich transmembrane protein 2)
- PSEN1 (presenilin 1)
- PTS (6-pyruvoyltetrahydropterin synthase)
- RBBP6 (RB binding protein 6, ubiquitin ligase)
- SGCE (sarcoglycan epsilon)
- SLC2A1 (solute carrier family 2 member 1)
- SLC30A10 (solute carrier family 30 member 10)
- SLC6A3 (solute carrier family 6 member 3)
- SPR (sepiapterin reductase)
- STOM (stomatin)
- TAF1 (TATA-box binding protein associated factor 1)
- TBP (TATA-box binding protein)
- TH (tyrosine hydroxylase)
- THAP1 (THAP domain containing 1)
- TNF (tumor necrosis factor)
- TOR1A (torsin family 1 member A)
- TPP1 (tripeptidyl peptidase 1)
- TUBB4A (tubulin beta 4A class IVa)
- VEGFA (vascular endothelial growth factor A)
- VPS16 (VPS16 core subunit of CORVET and HOPS complexes)
- ZNF415 (zinc finger protein 415)
